r10 part of the inferior olive
Mus musculus, Enrichr library Allen Brain Atlas

Set type: genes expressed above or below the brain average in a brain structure
Resource: http://www.brain-map.org/

Up-regulated or higher (301):
Nalf1, Il15ra, Cdk6, Ano2, Gramd2a, Gbe1, Il20rb, Mmp3, Pnma5, Fndc3b, Srpk3, Slc7a6os, Pglyrp1, Tex12, Creb3l1, Panx3, Plin5, Abtb2, Grap2, Slc6a4, C5ORF45, Dnase1l3, Recql4, Eml6, Col22a1,
Nfe2l2, Angptl1, Ctrl, Cnih3, Cox16, Zbtb41, Fhit, Rubcnl, Rbmx2, Sec16b, Tgm5, Pla2g4a, Adamts16, Zfp474, Clec12a, Nlrp12, Zfp521, Ly9, Lrrc8e, Dcstamp, Fgb, Arrdc2, Adam19, Lrrc10b, Lrrc42,
Sdr16c5, Cenpk, Morn3, Ptprcap, Top2a, LGALS9B, Trmt11, Rab39a, Iqcf5, Adcy7, Cyp1b1, Slc44a4, Setbp1, Marchf1, Dpysl5, C2, Slc25a24, Pou4f3, Or6s1, Coq4, Hoxa9, Mki67, Ptk7, Osr2, Cop1,
Nsmce1, Unc45b, Gk5, Slc17a2, Npm3, Tgif2lx1, Lgsn, Smtn, Samd11, Gba1, Aldh1a1, Cass4, Vax1, Zdhhc4, Zdhhc18, Rybp, Chpt1, Jarid2, PIH1D3, Lat, Spesp1, Zan, Zdhhc12, Myl9, Rbbp8,
Rcbtb2, Ptpn18, Sema3c, Hyal3, Pudp, Ccdc15, Tnni3, ZNF420, Parvg, Dkk4, MMP23B, SLCO6A1, Cideb, Tmem220, Mypn, Tram2, Ccr6, Bdkrb2, Ccn4, Sema5b, Efhd1, Il20ra, Stag3, ZNF567, Dapk2,
Lox, Efcab7, Pde1c, C20ORF195, Mrps35, Nkain3, Acer1, Pts, Baz2b, Mkrn1, Snx11, Stat5a, Igf1, Gata5, Shq1, C3ORF52, Eddm3b, Tada2a, Mpzl2, Ttll9, Mybpc2, Rnf139, Pate2, Kank2, Fam76b,
Lrrc52, Mall, Troap, Zfp341, Mogat1, Sox6, Prdm9, Rims4, Cd274, Gpn3, Pdcd1, ZNF362, Sema4a, Zfp503, Ccdc34, Ly75, Gjd2, Prr5, Cpxm2, H3c8, Gcnt3, Ccne2, Hnf4a, Maml3, Cradd,
Dtx2, Rabl3, Socs6, Ryr3, Pcolce, Cav1, Agpat3, Pigw, Grin3b, Tmem160, Tns2, Accs, Prss21, Churc1, Slc4a1, Cnot6l, Btc, Tnip3, C1d, Rbm44, Ptar1, Cpa1, Rnf20, Atp10b, Krtcap2,
Ercc8, Gbx2, Ints9, Mpp4, Pde4b, Elmod3, Ptger3, Pou4f1, Kcng1, Dcst1, Pax7, Gja8, Hyal1, Tmem204, Bsnd, Rras, Pfn4, Sell, Mcm2, Abca4, Rbm4b, Fbxl9, Rhcg, Alg9, Gemin4,
Slc33a2, Ears2, Ube2g2, Or4b1, Armc7, Pard6g, Atm, Tbc1d8b, Lmo2, Cenpp, Selenov, Mtrf1l, Rpap1, Kmo, Ypel1, Riok1, Slamf9, Gfap, Dlx5, Ano9, Slf1, Nufip1, Gcnt2, Zfp518a, Nudcd2,
Trim28, Itln1, Pmch, Gpr88, Reg3g, Zkscan17, Sass6, G3bp1, Gpx7, Sfmbt2, Tbxa2r, Ikzf1, Dpysl4, Shh, Myh7, Dpy19l4, Cfb, Btbd1, Hs1bp3, Nhej1, Nemp1, Dhrs9, Kdm2b, Arg1, Trib3,
Pik3cg, Crh, Dpm3, Opn4, Ocm, Mogat2, Abcb11, Taf1d, Tent5d, Sfrp1, Lck, Pkd1l1, Cfp, Prss45, Dhrs7, Snai3, Pdlim5, Cavin2, Ephx3, Tmprss11d, Ostn, Nr3c2, Alppl2, Mfap2, Tcfl5,
Or52l1

Down-regulated or lower (300):
Dpp6, Atl3, Prpf19, Aplp2, Txndc16, Tmem165, Blk, Atp1b1, Tmem150a, Hhex, Rpl24, C9ORF41, Eif2b1, Capn7, Nup160, Gfm2, Papss2, Magee1, Brwd3, Cops7a, Pmvk, Hs6st2, Chst1, Egln3, C6ORF136,
Tbl3, Uhmk1, Hsbp1, Dtnb, Dchs1, Sh3gl2, Snap25, Pcbp4, Ppp1r13b, B3GNT1, Sf3b2, C16ORF45, Git2, Ank3, Def8, Xkr6, Rnf145, Mrpl43, Pdhb, Nudt3, Pak1, Ak1, Slc9a7, Trpm8, H4c16,
Mast1, Serpinb8, Zfp518b, Spop, Mrpl40, Hspa4l, C9ORF78, Tmem222, Tubgcp5, Kdm5a, Dnai4, Usf2, Ppt2, Nfe2l1, Usp20, Akr7a5, Cpox, Abr, Krit1, Sfrp5, Arcn1, Polr3b, Megf10, Arfgap1, Tmem116,
Ppp1r18, Tmed10, Hspa9, Arid4a, Whr1, Cib2, Aebp2, Pebp1, Acat1, Itm2a, Pole, Extl2, Rsl1d1, Eef1a2, Arl3, Pcdh11x, Retreg2, Rnf214, Cacna2d3, Senp6, Cd300c, Nipsnap2, Adipoq, Gdap1l1, Gorasp2,
Zfp385a, Lamc1, Exoc3, Maged1, Wnk1, B4galt5, Fastkd3, Clic1, Nphp3, Gars1, Mrpl58, Cops7b, Rap1gap, Lin28a, Sars1, Calr, Syngr2, Mlst8, Mpst, Atat1, Zfp692, Upk1a, Dclk2, Chpf2, Vps28,
Rere, Azi2, Aqp3, Hspe1, Bclaf1, Snx2, Armcx1, Isg20, Iqcb1, Usp19, Ankrd27, Fam161b, Arpc5l, Ube2m, RNF113A, Tmem126a, Xpo6, Ep400, Cirbp, Sema6b, Dpcd, Atp5f1d, Tia1, Psmg1, Dus3l,
Scyl2, Adam23, Mga, Lca5, Pacsin1, Palm, Ddx47, Herc3, Ubqln1, Kpna6, Zeb1, Zmym6, Mrpl51, Kcnc1, Hcfc1, Atp5pd, Dnaja3, Il12rb2, Pth2r, Aspscr1, Wdr43, Eif3e, Mrps10, Lrfn5, Mllt3,
Pla2g4e, Dop1a, Dnm1l, Rps6kb2, Prdm11, Ubl4b, Sdc3, Rplp0, Rdh16, Hspa5, Abhd12, Togaram2, Sash3, Miip, Slc27a1, Cdk5rap3, Scn5a, Irf2bp1, Slc44a2, Samd14, Myh10, Lin37, Zfp445, Matr3, C5ORF49,
G3bp2, L3mbtl4, Psors1c2, Hpse2, Frs2, Parp6, Prcc, Cnot9, Klhl11, Mgst2, Nt5c3, Mast2, Loxl3, Ogdh, Mettl3, Syn2, Sv2a, Pdxk, Pitpnm1, Rrs1, Cmklr2, Map2k7, Cavin3, Grina, Mrto4,
Ppp1r26, Pik3r2, Tbcb, Snrpa1, Mapkapk5, Ndufa5, Zfp12, Phf1, Eif3i, Phyhipl, Dlg5, Kif1a, Pcdhb15, Myd88, Mta1, Spint1, Ntan1, Mrtfb, Dgat1, Mknk1, Npas3, Ccdc125, Treh, Mllt1, Mnt,
Slc2a1, Actr1b, Anapc5, Mrpl48, Mxd3, Map3k9, Chfr, Rac1, Mcoln1, Nfs1, Cdcp2, Mrps21, Fry, Mrpl1, Dffb, Rnmt, Tpmt, Imp4, CES3, Pnoc, Lars1, Arhgef6, Smad7, Creb3, Galnt2,
Lbh, Tm4sf5, Jak2, Syf2, Asxl2, Luc7l2, Bri3bp, Psap, Prok2, Cul1, Ptges3, Atxn2, Flot1, Nav2, Slc29a3, Kif22, Serinc1, Cpne3, Sin3b, Klhl17, Mon1b, Zfp239, Tmx2, Arih2, Pm20d1
